Organism: Caenorhabditis elegans
Source: WormEnrichr library GO Molecular Function AutoRIF
Set type: genes linked to the term through PubMed papers that mention both

Genes (108):
adm-4 aph-2 apl-1 apx-1 bar-1 C25G6.3 cdk-4 cdk-8 ced-13 ceh-13 cgh-1 cic-1 cul-1 cye-1 daf-12 daf-16 daf-3 daf-5 daf-7 dbl-1 div-1 dlc-1 dlk-1 dpy-22 dsl-1
egl-1 egl-13 egl-5 elt-2 end-1 end-3 F15E6.3 fbf-1 fbf-2 fem-3 fog-3 fos-1 gap-3 gck-2 gei-17 gld-1 gld-2 gld-3 gld-4 glp-1 hlh-16 hlh-6 hop-1 igdb-2 kin-10
lag-1 lag-2 let-19 let-60 lig-4 lin-1 lin-11 lin-12 lin-17 lin-29 lin-3 lin-31 lin-39 lin-42 lin-44 lin-45 lsd-1 mett-10 mpk-1 nos-3 osm-11 pal-1 pha-4 pos-1 pri-1
pri-2 puf-5 puf-7 puf-8 rbr-2 ref-1 sao-1 sel-1 sel-10 sel-12 sel-8 sem-4 sfa-1 skn-1 skp-1 skr-1 smo-1 spe-4 spn-4 spr-1 spr-3 spr-4 spr-5 sup-17 sur-2
sygl-1 tbx-37 tbx-38 teg-4 tra-2 tsp-12 tsp-14 unc-40

Set: Notch binding (GO:0005112)
